SHROOM3
Homo sapiens, Harmonizome dataset Pathway Commons Protein-Protein Interactions

shroom family member 3. This gene encodes a PDZ-domain-containing protein that belongs to a family of Shroom-related proteins. This protein may be involved in regulating cell shape in certain tissues. A similar protein in mice is required for proper neurulation. [provided by RefSeq, Jan 2011] (NCBI Entrez Gene Database, 57619)

Link: http://www.ncbi.nlm.nih.gov/gene/57619
Set type: interacting protein
Association: protein-protein associations from low-throughput or high-throughput protein-protein interaction data
Measurement: association by data aggregation

Genes (920):
RBBP4, EIF4G2, SMC2, PARVB, EXOSC4, BCAS2, SMARCC2, NCAPH, GTF2I, NAT10, ORC3, MYLK2, CPSF1, EBNA1BP2, LRRC47, VPS33B, DDX6, NEBL, VPS36, EIF2S3, EDC4, CPNE3, SF3B3, TPD52L1, CDK3,
TUBG1, AKAP8, UCHL5, WDR18, BLTP3B, AGAP3, DHX9, EIF3G, EXO1, NIBAN2, HNRNPH1, PRPF19, CNOT1, FOXO3, PIK3R4, DNM2, RPL23A, ZCCHC8, TP53BP2, STAB1, RPL13, SACK1B, PSTPIP2, COPB2, RING1,
ZNF512B, RAVER1, RNF2, EIF4A1, SMARCAD1, EXOC1, YY1, RFX1, USP24, EIF4A3, RPS13, RBM15, SREK1, MARK1, CHD8, MYH13, ILF2, BRD2, YTHDC2, H2BC12L, UNC45A, GSN, GTF3C4, SMARCA2, KIF27,
EXOSC6, MYO1C, AMPD2, NUDT21, SNRNP200, ELP1, EPB41L3, USP54, PTBP2, DOCK8, SPEN, DYNC1LI1, CDC42EP1, PSMD1, SNX12, UPF2, RBMX, RPS3, KIFBP, CNOT10, SFN, NSF, TIAL1, PICALM, CHD1L,
COPS6, STAT3, HSPA12A, SEPTIN9, GTPBP4, TNFAIP2, RFC3, SNRPD3, LIMS1, RPL18A, SRP68, INTS1, TBC1D5, CNOT3, CSTF3, GMPS, GATAD2A, VASP, EIF3E, UBC, RRP12, USP48, MYL6, KIF11, MARK3,
CHD3, LAS1L, TUFM, RALY, ANLN, UBA52, UBN1, HSPB1, HNRNPR, PPFIBP1, CCNB1, THRAP3, RFC2, AP3B1, MAP2K2, SF3B2, GNA14, MARK2, PCBP2, USP39, SMC1A, PTCD3, UBE2N, DOCK2, CLASP2,
UBL4A, SRSF2, ZFP36L2, KHDRBS1, RPS17, BZW2, GIGYF2, TWF1, SHC1, FANCD2, LUC7L2, PTPN14, WAPL, MAGED2, TPX2, KIF4A, SRP72, ARFGEF2, SRP19, VMAC, MYH14, SUPV3L1, CEP170B, THOC2, GNB3,
FANCI, DDX50, DNAJC13, EPS15L1, BRAF, RFC4, PHLDB2, NUP153, PKP3, HIP1R, WNK1, SMARCC1, MAP3K2, ABCF1, PSMD13, ECT2, PDLIM7, EIF3H, TTC28, COPS3, RICTOR, NUF2, PURB, RFC1, MLLT1,
RPL7A, SSUH2, RBM10, ZNF638, POLR1E, STK3, STAU1, NCAPG, RIF1, NCKIPSD, EPS8L2, CDK16, HDAC2, CARD10, ARF5, PTPN13, TUBA4A, DYNLL1, NONO, SNRNP70, TBL1XR1, DDX19B, HELLS, RBM45, NPM1,
RAD18, KIF1B, MED4, KSR1, RPS16, IQGAP1, MSH2, SNRPD1, NCOR1, BUB1, EIF4E2, BAIAP2, APBB1IP, STK31, RPL3, HLTF, CBL, PLEKHA7, GSPT1, DENND4C, IK, EIF2A, PHGDH, GEMIN6, TAF5L,
PSMC6, CPSF3, PSMD11, SORBS2, CRTC2, VIM, GNL3, MACF1, LIMA1, DTYMK, SNW1, WIZ, HNRNPA3, HSPA5, MPP2, DOCK1, CDK17, SCRIB, CUL1, RBM28, ERAL1, DDX41, WRNIP1, PWP1, MYH9,
EIF4A2, CPSF7, RBM14, SMCHD1, SMN2, ACIN1, INTS13, LMNA, PFKP, PARP8, U2SURP, BLM, RUVBL1, TUBA1C, NCOA3, DDX23, DENND1A, DRG1, ACTL6A, PSMC4, FYTTD1, SMARCD1, MRPS22, NSUN5, TUBGCP2,
CYFIP2, AP1B1, ILK, NELFCD, TRUB1, NR2F2, PABPC1, RFX5, RPL8, DYNC1H1, NFIC, GSDME, DDX21, LUZP1, TRIP13, TLN2, CPT1A, G3BP2, BAZ1A, CAPG, RAF1, SMC4, MYH7, BRD4, HDAC7,
HIC2, WDR33, NADK, RPL23, TRIM28, HDLBP, TAOK1, LMO7, COPG2, EHD4, RNF17, POLR3E, EHD1, CDK9, ELF2, DNAJA1, UPF1, PI4KB, RPS4X, ROCK2, TANC2, MYO1D, SPOUT1, NBN, KANSL1,
PBRM1, RPL36AL, TUBB, ENAH, COIL, PRKDC, SF3B4, ARGLU1, SUGT1, RBBP7, RNF130, PPP2R1B, MRPS15, SFPQ, STAG2, HNRNPA2B1, INTS6, TMPO, TTC21B, KIF21A, HBS1L, TAF9, SF3B1, RXRB, SENP3,
ORC2, RPL24, STAM, ABLIM1, CDC5L, MVP, HTATSF1, CCT3, PCNT, PFKM, XPO5, GTF3C5, TAF12, POLR2A, GPS2, GTF3C3, RASAL2, SQSTM1, USP10, NELFB, CHD4, CAND1, ZNF326, DCTN2, NCKAP1,
NR2C2, YWHAZ, CDC23, RPS14, AFG2A, SCYL2, SPTAN1, PSMD12, BAD, BCL7C, RACGAP1, MED12, HDAC1, MED1, PAK1, NEFH, ACTR2, BZW1, CTTN, BID, EEF1A1, KDM1A, ZBTB7C, ESR2, EXOC4,
HNRNPA0, YLPM1, CHD7, SAMD4A, LAMB1, CDC20, MAP2K1, HNRNPU, LACTB, PSMD3, TLN1, DOCK11, PRPF8, EIF2B4, TRIP12, GRIP1, MTA3, AFG2B, DDX46, COPG1, AURKB, DEPDC7, U2AF2, NRIP1, SRP54,
DMAP1, VPS51, EIF3B, MSH6, EHMT1, INTS8, TBC1D1, POLR3D, CWC15, TPR, KPNB1, YWHAQ, GULP1, RRP1, VRK1, SNRPB2, MED17, DBN1, CSK, POGZ, PDCD6IP, PTBP3, PUM2, SYNCRIP, SURF6,
TRRAP, STK24, ETF1, KIAA0930, SETX, TBC1D22A, SEC23A, EXOC2, GIGYF1, RRP1B, ACSM2B, HNRNPF, GAPVD1, CDC16, MDN1, ZFP91, ANXA11, DOCK5, SH3PXD2A, XRN2, ZC3HAV1, SORBS1, HNRNPD, TOX4, CTNNA1,
EIF3L, RPL10A, ATR, DDX17, SMC3, YWHAH, CDC27, SRSF4, PUF60, YWHAB, ATRX, RPL7, HNRNPC, DNM1L, PKP2, HNRNPCL1, R3HDM2, INTS3, PRPF40A, PRKAG1, PARP4, MELK, RTCB, TTK, HGS,
RPS6KA4, RPL19, SYMPK, MYH4, EXOC3, RPS9, ZFR, CCT7, EXOC5, YBX3, HAUS7, POLR1C, HNRNPK, ABCF3, DCTN1, HSP90AA1, TRMT1L, NUP107, SH3RF3, BRD8, NKRF, GOLGB1, IPO9, PARVA, FERMT1,
CHERP, SNAPC4, ANXA7, THAP1, DDX39B, TSC2, NF1, PPRC1, EIF2S2, SEPTIN7, TUBB1, HSPA8, SUPT16H, USO1, ITPK1, MED12L, BTAF1, RBM39, MAP2K3, GCC2, HIRA, TAF15, PCF11, ERCC1, EPPK1,
ARID1A, HNRNPM, API5, SRRM2, HSPA6, AHNAK, DDX47, PSMC5, EIF5B, KPNA1, XPO6, DHX8, NDC80, CCT8, SNX2, TARDBP, BAIAP2L1, VPS41, EEFSEC, PLK1, BRD7, GAPDH, NUDC, PSMD2, KTI12,
PSMC3, RIMS2, WNK4, TRIM21, RAPGEF6, HSP90AB1, OXSR1, DDB1, CCT6A, TUBB4B, KIF2C, SEC23B, TUBB3, AQR, PELP1, PURA, UMPS, PPP1CA, ADNP, FHOD1, SMARCA5, R3HDM1, PTBP1, PRPF6, RCOR1,
SCAF8, MORF4L1, RPL4, ACTB, LENG9, CEP170, NOP56, RTKN, RPL12, PSMC1, TBC1D22B, U2AF1, DMTN, YWHAE, KANK2, XRCC6, COPA, YWHAG, DIAPH3, PRPF3, METTL13, CDK18, MIDEAS, VPS33A, KIF1C,
SAMD4B, MYO15B, SF3A2, CCDC6, CPSF2, NUP155, PAXIP1, SNRPA1, TCP1, TRAP1, MAST2, INTS12, CSE1L, SIN3A, REEP4, RAB11FIP2, MTMR12, UBE2S, DIAPH1, RANBP2, DSP, HNRNPAB, KMT2D, UBA5, RPS27L,
CLINT1, MYBBP1A, IPO7, RBM7, PRCC, SNRNP40, SRSF7, DDX3X, BUB3, CDK1, DDX1, NUP93, RANGAP1, HNRNPH2, POLD1, EWSR1, SFI1, RFC5, WDR5, POM121, RPL36, TUBGCP4, COPB1, RBM4, EFTUD2,
MED16, GCN1, CTNND1, MLKL, POLR2E, ILF3, PIK3C2A, DDX5, PTPN23, AURKA, LRRC1, FEN1, ARCN1, LRWD1, GTF3C2, KPNA2, CAMKK1, PLEKHA5, ANAPC1, CNOT12, PLRG1, MRE11, CCT4, DENND4A, PIP,
HSPA1B, STAG1, GNAS, COPS5, PKN2, BABAM1, RAD50, NFKB2, SF3A1, MTA2, ESR1, RPL17, RAB11FIP1, CLASP1, EIF3I, CGN, ARHGEF1, SART1, ARAP1, NIPBL, RALGPS2, GTF3C1, ANAPC7, CHEK1, BCLAF1,
MYH7B, CPSF4, PELO, NELFA, EDC3, NCOR2, LDLRAP1, EIF2S1, NRG1, ELAVL1, SEMG2, CRTC3, PSMC2, RUVBL2, CDKN2AIP, ZC3HC1, RAD21, GEMIN4, SMARCB1, SRSF6, RPLP0, MAP2K7, KLC4, DHX15, GARRE1,
SNUPN, TSG101, ARHGEF2, MBD3, CAPZA1, CNTRL, MKI67, CKAP5, EIF2D, HDAC4, CDC73, TUBGCP3, PABPN1, H4C6, MAD1L1, MAP7, FASN, FUBP1, FMR1, NAV1, SAAL1, RAE1, TMOD3, CCT5, SRSF5,
SEH1L, SRSF11, HNRNPA1, RBBP5, SUMO1, MATR3, ATM, SPTBN1, ETV6, BUB1B, FIP1L1, SNRPE, SH3RF1, UBE2M, LARP1, PFKFB2, PUM1, FUS, HSPD1, KLC2, SHKBP1, PPP2R5D, NUP37, RNF32-DT, ACTR1A,
SEC24C, UBTD1, CCT2, TRIM32, NUCLEOLIN, RPS19, KNL1, BRIX1, RBM17, CCNT1, RIOK1, RPL22, ARFIP1, RPS18, MLH1, EXOC7, MORF4L2, USP8, CDK12, ZC3H18, EXOSC10, CDC25C, PRP4K, PPFIA1, RPS26,
YEATS4, SRRM1, HDAC5, NACC1, DIDO1, CLP1, DYNC1LI2, DOK6, NOLC1, DDX19A, PPM1H, HSP90B1, KIAA1671, NCAPD2, ERCC6L, GATAD2B, UBE2Q1, VIPAS39, ARAF, SIPA1L3, SRSF1, MAP2K4, ANAPC2, SEC31B, SNRPA,
ZSWIM9, LRRC59, POLE, UBR3, TUBA3E, IRS4, LRRC40, SF3A3, MTREX, NR2F6, RPS6KB2, ARF4, TBC1D4, PAK4, RPS25, SRSF3, PPP2R1A, FXR2, DPF2, DDX39A, IPO5, RPL29, CYLD, SPTBN2, SND1,
PNN, IRS2, FTSJ3, PPM1D, PLEC, PCBP1, GTPBP1, THOC1, PARP1, SHOC2, TNPO1, RPS11, MAGEE2, SMARCE1, SRGAP2, DDX42, HUWE1, OLA1, RPL31, FAF1
